Organism: Homo sapiens
Source: Enrichr library InterPro Domains 2019
Set type: genes whose proteins contain a domain or belong to a family
Resource: https://www.ebi.ac.uk/interpro/

Genes (9):
DAO, DDO, DMGDH, FOXRED1, GPD2, L2HGDH, PDPR, PIPOX, SARDH

Gene set: FAD dependent oxidoreductase
